Organism: Homo sapiens
Source: KEA3, PhosphoNetworks.rawKSI library
Content: substrates found on protein microarrays (PhosphoNetworks)

Substrates (19):
- AIRE (autoimmune regulator)
- CDK9 (cyclin dependent kinase 9)
- CSRP3 (cysteine and glycine rich protein 3)
- CTIF (cap binding complex dependent translation initiation factor)
- CTTN (cortactin)
- EXOSC7 (exosome component 7)
- HLCS (holocarboxylase synthetase)
- MYRF (myelin regulatory factor)
- NDUFB4 (NADH:ubiquinone oxidoreductase subunit B4)
- NEK3 (NIMA related kinase 3)
- NEUROD1 (neuronal differentiation 1)
- NFATC4 (nuclear factor of activated T cells 4)
- PAGE4 (PAGE family member 4)
- RSBN1 (round spermatid basic protein 1)
- TBC1D10B (TBC1 domain family member 10B)
- TLX1 (T cell leukemia homeobox 1)
- WDR45B (WD repeat domain 45B)
- XRCC1 (X-ray repair cross complementing 1)
- ZNF485 (zinc finger protein 485)

Kinase: ADCK5 (aarF domain containing kinase 5)
